progressive familial intrahepatic cholestasis 2
Xenopus tropicalis, Alliance of Genome Resources disease annotations

A progressive familial intrahepatic cholestasis characterized by autosomal recessive inheritance that has material basis in mutation in the ABCB11 gene on chromosome 2q31.

Identifier: DOID:0070222
Synonyms: BSEP deficiency; PFIC2; progressive familial intrahepatic cholestasis type 2
Parent terms: is a autosomal recessive disease; is a progressive familial intrahepatic cholestasis
Evidence codes: IEA electronic annotation

Associated genes (1):
- abcb11.2 (ATP binding cassette subfamily B member 11, gene 2): implicated via orthology, IEA based on ABCB11 (Hsa), abcb11b (Dre); IEA based on ABCB11 (Hsa)
